GO0045806 negative regulation of endocytosis
Mus musculus, miEAA, miRWalk GO mature

microRNAs (9):
mmu-miR-34b-5p, mmu-miR-9-5p, mmu-miR-26a-5p, mmu-miR-149-5p, mmu-miR-541-5p, mmu-miR-19b-3p, mmu-miR-301b-3p, mmu-miR-7b-5p, mmu-miR-136-5p
